Organism: Mus musculus
Source: MSigDB 2026.2.Mm, GO cellular component

Members (22):
- Hnrnpu (heterogeneous nuclear ribonucleoprotein U)
- Lsm11 (U7 snRNP-specific Sm-like protein LSM11)
- Nvl (nuclear VCP-like)
- Tep1 (telomerase associated protein 1)
- Gar1 (GAR1 ribonucleoprotein)
- Hnrnpc (heterogeneous nuclear ribonucleoprotein C)
- Gnl3l (guanine nucleotide binding protein nucleolar 3 like)
- Smg6 (SMG6 nonsense mediated mRNA decay factor)
- Tert (telomerase reverse transcriptase)
- Terc (telomerase RNA component)
- Nat10 (N-acetyltransferase 10)
- Dkc1 (dyskeratosis congenita 1, dyskerin)
- Nhp2 (NHP2 ribonucleoprotein)
- Nop10 (NOP10 ribonucleoprotein)
- Ptges3 (prostaglandin E synthase 3)
- Snrpe (small nuclear ribonucleoprotein E)
- Snrpb (small nuclear ribonucleoprotein B)
- Smg5 (SMG5 nonsense mediated mRNA decay factor)
- Wrap53 (WD repeat containing, antisense to Trp53)
- Snrpd3 (small nuclear ribonucleoprotein D3)
- Acd (adrenocortical dysplasia)
- Smg7 (SMG7 nonsense mediated mRNA decay factor)

Gene set: GOCC_TELOMERASE_HOLOENZYME_COMPLEX
telomerase holoenzyme complex
Exact source: GO:0005697
